Set: glial cell development
Species: Homo sapiens
Database: Harmonizome dataset GO Biological Process Annotations 2015
Description: The process aimed at the progression of a glial cell over time, from initial commitment of the cell to a specific fate, to the fully functional differentiated cell. (Gene Ontology, GO_0021782)
Link: http://amigo.geneontology.org/amigo/term/GO:0021782
Set type: biological process

Genes (38):
- ASCL1 (achaete-scute family bHLH transcription factor 1)
- CD9 (CD9 molecule)
- CDK5 (cyclin dependent kinase 5)
- CDK6 (cyclin dependent kinase 6)
- DRD1 (dopamine receptor D1)
- EIF2B1 (eukaryotic translation initiation factor 2B subunit alpha)
- EIF2B2 (eukaryotic translation initiation factor 2B subunit beta)
- EIF2B3 (eukaryotic translation initiation factor 2B subunit gamma)
- EIF2B4 (eukaryotic translation initiation factor 2B subunit delta)
- EIF2B5 (eukaryotic translation initiation factor 2B subunit epsilon)
- GFAP (glial fibrillary acidic protein)
- GSN (gelsolin)
- HDAC10 (histone deacetylase 10)
- HDAC11 (histone deacetylase 11)
- HES5 (hes family bHLH transcription factor 5)
- ID2 (inhibitor of DNA binding 2)
- ITGAM (integrin subunit alpha M)
- LAMB2 (laminin subunit beta 2)
- LAMC3 (laminin subunit gamma 3)
- LYN (LYN proto-oncogene, Src family tyrosine kinase)
- MED12 (mediator complex subunit 12)
- MT3 (metallothionein 3)
- MXRA8 (matrix remodeling associated 8)
- MYRF (myelin regulatory factor)
- NF1 (neurofibromin 1)
- NKX2-2 (NK2 homeobox 2)
- PHGDH (phosphoglycerate dehydrogenase)
- PICK1 (protein interacting with PRKCA 1)
- PLP1 (proteolipid protein 1)
- POU3F2 (POU class 3 homeobox 2)
- SHH (sonic hedgehog signaling molecule)
- SOX11 (SRY-box transcription factor 11)
- SOX4 (SRY-box transcription factor 4)
- TCF7L2 (transcription factor 7 like 2)
- TSPAN2 (tetraspanin 2)
- VIM (vimentin)
- WASF3 (WASP family member 3)
- ZNF488 (zinc finger protein 488)
